Organism: Mus musculus
Source: miEAA, miRPathDB GO Molecular function mature

microRNAs (3):
mmu-miR-210-3p, mmu-miR-503-5p, mmu-miR-664-3p

microRNA set: basal RNA polymerase II transcription machinery binding
